Organism: Mus musculus
Source: Gene Ontology annotations
Aspect: molecular function
Evidence codes: IBA biological aspect of ancestor; IDA direct assay; IEA electronic annotation; ISO sequence orthology; ISS sequence or structural similarity

Genes annotated directly (11):
- Asic1 (acid-sensing ion channel 1): contributes to, IBA | enables, IEA
- Asic2 (acid-sensing ion channel 2): enables, IDA PMID:11306621; IDA PMID:9368048; IEA
- Asic3 (acid-sensing ion channel 3): contributes to, IBA | enables, IEA; ISO
- Asic4 (acid-sensing ion channel family member 4): contributes to, IBA
- Asic5 (acid-sensing ion channel family member 5): contributes to, IBA | enables, ISO; ISO PMID:10457052
- Grin1 (glutamate receptor, ionotropic, NMDA1 (zeta 1)): enables, ISS; ISO
- Scnn1a: contributes to, IBA | enables, IEA; ISO
- Scnn1b: contributes to, IBA; ISO | enables, IEA; ISO
- Scnn1g: contributes to, IBA; ISO | enables, IEA; ISO
- Tpcn1 (two pore channel 1): enables, IDA PMID:24776928; IDA PMID:29562233; IEA; ISO
- Tpcn2 (two pore segment channel 2): enables, IDA (occurs in melanosome) PMID:27231233; ISS; IBA; IEA; 1 more

Shown not to apply (1):
- Asic5 : enables, IDA PMID:20656685

Complexes and other annotated entities (1):
- Amiloride-sensitive sodium channel complex, alpha-beta-gamma: enables, IDA PMID:15096495

Further genes annotated to more specific terms (6):
Grik5, Grik3, Grik1, Grik4, Gria2, Grik2

GO term: ligand-gated sodium channel activity
Enables the transmembrane transfer of a sodium ion by a channel that opens when a specific ligand has been bound by the channel complex or one of its constituent parts.
Identifier: GO:0015280
Parent terms: is a sodium channel activity; is a ligand-gated monoatomic cation channel activity
Child terms with annotated genes: kainate selective glutamate receptor activity (6); pH-gated sodium channel activity (2)
